Organism: Homo sapiens
Source: Enrichr library Rummagene kinases
Set type: gene sets mined from supplementary tables of open-access papers
Resource: https://rummagene.com/

Genes (49):
AGRN, NECTIN2, ADGRL2, FLG2, ARRDC1, RTCB, RMDN3, CCBE1, CHMP4B, CYSTM1, IGSF10, TUBB, TUBB2B, MBLAC2, LRRC57, KCTD12, VPS25, CPNE8, PEF1, KRT6C, DNPH1, HAPLN3, NAXE, CDK11B, FNDC1,
SFXN1, CD109, KRT6B, EGFLAM, LEO1, HS3ST3A1, TXNDC17, SF3B6, STK26, LRATD2, H2AZ2, LAMA1, RACK1, CHMP4BP1, CDK11A, SHISA2, ABHD14B, IGSF8, GLIPR2, PYCR3, GPC2, BROX, KRT6A, APMAP

Set: PMC8409086-JEV2-10-e12138-s001.xlsx-HEK Chitosan EVs-Unnamed 5 EPHA3
Study: PMC8409086
